Disease: peritoneal mesothelioma
Species: Danio rerio
Database: Alliance of Genome Resources disease annotations
Description: A peritoneum cancer that develops from cells of the mesothelium and is located in the peritoneum.
Identifier: DOID:1788
Synonyms: advanced malignant mesothelioma of peritoneum; advanced malignant peritoneal mesothelioma; malignant mesothelioma of peritoneum; malignant peritoneal mesothelioma
Parent terms: is a peritoneum cancer; is a malignant mesothelioma
Evidence codes: IEA electronic annotation

Associated genes (1):
- traf7 (TNF receptor-associated factor 7): implicated via orthology, IEA based on TRAF7 (Hsa)
